[acyl-carrier-protein] S-malonyltransferase activity
Gallus gallus, Gene Ontology annotations

Catalysis of the reaction: malonyl-CoA + [acyl-carrier protein] = CoA + malonyl-[acyl-carrier protein].

Identifier: GO:0004314
Synonyms: [acyl-carrier protein] S-malonyltransferase activity; ACP S-malonyltransferase activity
Parent terms: is a S-malonyltransferase activity
Aspect: molecular function
Evidence codes: IBA biological aspect of ancestor; IEA electronic annotation

Genes annotated directly (3):
- FASN (fatty acid synthase): enables, IEA
- MCAT (malonyl-CoA-acyl carrier protein transacylase): enables, IEA; IBA
- LOC420486 (mycocerosic acid synthase-like): enables, IEA
